# NUDIX hydrolase, conserved site

Organism: Homo sapiens
Source: Harmonizome dataset InterPro Predicted Protein Domain Annotations
Set type: protein domain
Association: protein-protein domain associations by sequence similarity to domain signatures
Measurement: association by computational motif search

Genes (12):
- DCP2 (decapping mRNA 2)
- NUDT1 (nudix hydrolase 1)
- NUDT10 (nudix hydrolase 10)
- NUDT11 (nudix hydrolase 11)
- NUDT12 (nudix hydrolase 12)
- NUDT13 (nudix hydrolase 13)
- NUDT18 (nudix hydrolase 18)
- NUDT2 (nudix hydrolase 2)
- NUDT3 (nudix hydrolase 3)
- NUDT4 (nudix hydrolase 4)
- NUDT5 (nudix hydrolase 5)
- NUDT6 (nudix hydrolase 6)

Link: https://www.ebi.ac.uk/interpro/entry/IPR020084
